# horizontal

Organism: Homo sapiens
Source: Harmonizome dataset GeneRIF Biological Term Annotations
Set type: biological term
Association: gene-biological term associations from literature-supported statements describing functions of genes
Measurement: association by literature curation

Genes (8):
POMT1 SLC32A1 PSEN1 ROBO3 GPR55 SUFU KIF21A IGF1R
